17018861-TableS2
Homo sapiens, Harmonizome dataset GeneSigDB Published Gene Signatures

Study: PMID:17018861
Link: http://genesigdb.org/genesigdb/signaturedetail.jsp?signatureId=17018861-TableS2
Set type: PubMedID
Association: gene-PubMedID associations by PubMedID of publication reporting gene signature
Measurement: association by data aggregation

Genes (42):
- ATF5 (activating transcription factor 5)
- ATP1B1 (ATPase Na+/K+ transporting subunit beta 1)
- CA2 (carbonic anhydrase 2)
- CCL24 (C-C motif chemokine ligand 24)
- CCL5 (C-C motif chemokine ligand 5)
- CD36 (CD36 molecule (CD36 blood group))
- CD83 (CD83 molecule)
- CST7 (cystatin F)
- CX3CR1 (C-X3-C motif chemokine receptor 1)
- CXCL10 (C-X-C motif chemokine ligand 10)
- CXCL11 (C-X-C motif chemokine ligand 11)
- CXCL9 (C-X-C motif chemokine ligand 9)
- CYBB (cytochrome b-245 beta chain)
- DNASE1L3 (deoxyribonuclease 1L3)
- DNMT1 (DNA methyltransferase 1)
- FCER1A (Fc epsilon receptor Ia)
- FCN1 (ficolin 1)
- GBP1 (guanylate binding protein 1)
- GZMB (granzyme B)
- IFITM1 (interferon induced transmembrane protein 1)
- IGSF6 (immunoglobulin superfamily member 6)
- IL21R (interleukin 21 receptor)
- ITGAL (integrin subunit alpha L)
- LST1 (leukocyte specific transcript 1)
- LTB (lymphotoxin beta)
- MARCKSL1 (MARCKS like 1)
- MYOF (myoferlin)
- OLR1 (oxidized low density lipoprotein receptor 1)
- PEA15 (proliferation and apoptosis adaptor protein 15)
- PLAAT4 (phospholipase A and acyltransferase 4)
- PSME2 (proteasome activator subunit 2)
- PTGS1 (prostaglandin-endoperoxide synthase 1)
- RGCC (regulator of cell cycle)
- RTN1 (reticulon 1)
- SCO2 (synthesis of cytochrome C oxidase 2)
- SPIB (Spi-B transcription factor)
- STAT1 (signal transducer and activator of transcription 1)
- TBC1D4 (TBC1 domain family member 4)
- TLR7 (toll like receptor 7)
- TNFSF10 (TNF superfamily member 10)
- VASH1 (vasohibin 1)
- WARS1 (tryptophanyl-tRNA synthetase 1)
